IQSEC2
Homo sapiens, miEAA, miRTarBase mature

microRNAs (39):
hsa-miR-6133, hsa-miR-1827, hsa-miR-4728-5p, hsa-miR-875-3p, hsa-miR-6731-5p, hsa-miR-4306, hsa-miR-5192, hsa-miR-3175, hsa-miR-6873-5p, hsa-miR-3139, hsa-miR-3160-3p, hsa-miR-1321, hsa-miR-1299, hsa-miR-1252-5p, hsa-miR-4510, hsa-miR-4722-5p, hsa-miR-185-5p, hsa-miR-6893-5p, hsa-miR-28-5p, hsa-miR-6130, hsa-miR-6129, hsa-miR-8085, hsa-miR-708-5p, hsa-miR-940, hsa-miR-8077,
hsa-miR-3202, hsa-miR-6128, hsa-miR-196a-3p, hsa-miR-3612, hsa-miR-4756-5p, hsa-miR-6771-3p, hsa-miR-4533, hsa-miR-651-3p, hsa-miR-4644, hsa-miR-6808-5p, hsa-miR-4739, hsa-miR-4496, hsa-miR-650, hsa-miR-6127
